Organism: Danio rerio
Source: Alliance of Genome Resources disease annotations
Evidence codes: IEA electronic annotation; TAS traceable author statement

Associated genes (117):
- ace (angiotensin I converting enzyme (peptidyl-dipeptidase A) 1): marker via orthology, IEA based on ACE (Hsa) | implicated via orthology, IEA based on ACE (Hsa)
- add3a (adducin 3 (gamma) a): implicated via orthology, IEA based on Add3 (Rno)
- adma (adrenomedullin a): marker via orthology, IEA based on ADM (Hsa)
- admb (adrenomedullin b): marker via orthology, IEA based on ADM (Hsa)
- agtr1b (angiotensin II receptor, type 1b): implicated via orthology, IEA based on Agtr1a (Rno)
- akr1b1.1 (aldo-keto reductase family 1, member B1 (aldose reductase), tandem duplicate 1): implicated via orthology, IEA based on AKR1B1 (Hsa)
- akr1b1.2 (aldo-keto reductase family 1, member B1 (aldose reductase), tandem duplicate 2): implicated via orthology, IEA based on AKR1B1 (Hsa)
- alox12 (arachidonate 12-lipoxygenase): implicated via orthology, IEA based on ALOX12 (Hsa)
- anks6 (ankyrin repeat and sterile alpha motif domain containing 6): implicated via orthology, IEA based on Anks6 (Rno)
- apcs (amyloid P component, serum): marker via orthology, IEA based on CRP (Hsa)
- b2m (beta-2-microglobulin): marker via orthology, IEA based on B2M (Hsa)
- c6.1 (complement component 6, duplicate 1): implicated via orthology, IEA based on C6 (Rno)
- casr (calcium sensing receptor): implicated via orthology, IEA based on Casr (Rno)
- ccl35.1 (chemokine (C-C motif) ligand 35, duplicate 1): marker via orthology, IEA based on CCL4 (Hsa)
- ccl35.2 (chemokine (C-C motif) ligand 35, duplicate 2): marker via orthology, IEA based on CCL4 (Hsa)
- cfh (complement factor H): marker via orthology, IEA based on Cfh (Rno)
- cfhl1 (complement factor H like 1): marker via orthology, IEA based on Cfh (Rno)
- cfhl2 (complement factor H like 2): marker via orthology, IEA based on Cfh (Rno)
- ciita (class II, major histocompatibility complex, transactivator): implicated via orthology, IEA based on CIITA (Hsa)
- clu (clusterin): marker via orthology, IEA based on Clu (Rno)
- col4a5 (collagen type IV alpha 5 chain): implicated via orthology, IEA based on Col4a5 (Rno)
- crp3 (C-reactive protein 3): marker via orthology, IEA based on CRP (Hsa)
- crp4 (C-reactive protein 4): marker via orthology, IEA based on CRP (Hsa)
- crp5 (c-reactive protein, pentraxin-related 5): marker via orthology, IEA based on CRP (Hsa)
- crp6 (C-reactive protein 6): marker via orthology, IEA based on CRP (Hsa)
- crp7 (C-reactive protein 7): marker via orthology, IEA based on CRP (Hsa)
- csf1a (colony stimulating factor 1a (macrophage)): implicated via orthology, IEA based on Csf1 (Rno)
- csf1b (colony stimulating factor 1b (macrophage)): implicated via orthology, IEA based on Csf1 (Rno)
- cst3 (cystatin C (amyloid angiopathy and cerebral hemorrhage)): marker via orthology, IEA based on CST3 (Hsa)
- ctsba (cathepsin Ba): implicated via orthology, IEA based on Ctsb (Rno)
- ctsbb (cathepsin Bb): implicated via orthology, IEA based on Ctsb (Rno)
- ctsl.1 (cathepsin L.1): implicated via orthology, IEA based on Ctsl (Rno)
- ctsla (cathepsin La): implicated via orthology, IEA based on Ctsl (Rno)
- ctslb.4 (ctslb.4): implicated via orthology, IEA based on Ctsl (Rno)
- cubn (cubilin (intrinsic factor-cobalamin receptor)): implicated via orthology, IEA based on CUBN (Hsa)
- cyp11c1 (cytochrome P450, family 11, subfamily C, polypeptide 1): implicated via orthology, IEA based on Cyp11b2 (Rno)
- drd1a (dopamine receptor D1a): implicated via orthology, IEA based on DRD1 (Hsa)
- drd1b (dopamine receptor D1b): implicated via orthology, IEA based on DRD1 (Hsa)
- edn1 (endothelin 1): marker via orthology, IEA based on Edn1 (Rno)
- epb41l5 (erythrocyte membrane protein band 4.1 like 5): implicated, TAS (b882) PMID:16102746
- epoa (erythropoietin a): marker via orthology, IEA based on EPO (Hsa)
- epob (erythropoietin b): marker via orthology, IEA based on EPO (Hsa)
- f7 (coagulation factor VII): marker via orthology, IEA based on F7 (Hsa)
- f7i (coagulation factor VIIi): marker via orthology, IEA based on F7 (Hsa)
- ggt1a (gamma-glutamyltransferase 1a): marker via orthology, IEA based on GGT1 (Hsa)
- ggt1b (gamma-glutamyltransferase 1b): marker via orthology, IEA based on GGT1 (Hsa)
- havcr1 (hepatitis A virus cellular receptor 1): marker via orthology, IEA based on HAVCR1 (Hsa)
- hif1aa (hypoxia inducible factor 1 subunit alpha a): marker via orthology, IEA based on Hif1a (Rno)
- hif1ab (hypoxia inducible factor 1 subunit alpha b): marker via orthology, IEA based on Hif1a (Rno)
- hps1 (HPS1 biogenesis of lysosomal organelles complex 3 subunit 1): implicated, TAS PMID:31776394
- hps5 (HPS5 biogenesis of lysosomal organelles complex 2 subunit 2): implicated, TAS PMID:31776394
- icam3 (intercellular adhesion molecule 3): marker via orthology, IEA based on Icam1 (Rno)
- ifnphi2 (interferon phi 2): implicated via orthology, IEA based on Ifnb1 (Rno)
- ifnphi3 (interferon phi 3): implicated via orthology, IEA based on Ifnb1 (Rno)
- igf1 (insulin like growth factor 1): implicated via orthology, IEA based on IGF1 (Hsa)
- il1fma (interleukin-1 family member A): implicated via orthology, IEA based on IL1RN (Hsa)
- il6 (interleukin 6 (interferon, beta 2)): marker via orthology, IEA based on IL6 (Hsa)
- lamb2 (laminin subunit beta 2): implicated via orthology, IEA based on Lamb2 (Rno)
- lepr (leptin receptor): implicated via orthology, IEA based on Lepr (Rno)
- lipca (lipase C, hepatic type a): marker via orthology, IEA based on LIPC (Hsa)
- lrp2a (low density lipoprotein receptor-related protein 2a): implicated via orthology, IEA based on Lrp2 (Rno)
- mgat5 (alpha-1,6-mannosylglycoprotein 6-beta-N-acetylglucosaminyltransferase): implicated via orthology, IEA based on Mgat5 (Rno)
- mmp2 (matrix metallopeptidase 2): implicated via orthology, IEA based on Mmp2 (Rno)
- mmp9 (matrix metallopeptidase 9): marker via orthology, IEA based on MMP9 (Hsa)
- mthfr (methylenetetrahydrofolate reductase (NAD(P)H)): implicated via orthology, IEA based on MTHFR (Hsa)
- myh9a (myosin, heavy chain 9a, non-muscle): implicated via orthology, IEA based on MYH9 (Hsa)
- myh9b (myosin, heavy chain 9b, non-muscle): implicated via orthology, IEA based on MYH9 (Hsa)
- ncf2 (neutrophil cytosolic factor 2): implicated via orthology, IEA based on Ncf2 (Rno)
- nphs1 (NPHS1 adhesion molecule, nephrin): implicated, TAS PMID:16102746
- nphs2 (NPHS2 stomatin family member, podocin): implicated, TAS PMID:29142988; TAS PMID:16102746 | implicated via orthology, IEA based on Nphs2 (Rno)
- npnta (nephronectin a): implicated, TAS PMID:28476557
- nr4a1 (nuclear receptor subfamily 4, group A, member 1): implicated via orthology, IEA based on Nr4a1 (Rno)
- optn (optineurin): marker via orthology, IEA based on Optn (Rno)
- osgep (O-sialoglycoprotein endopeptidase): implicated via orthology, IEA based on KAE1 (Sce)
- pla2g7 (phospholipase A2, group VII (platelet-activating factor acetylhydrolase, plasma)): implicated via orthology, IEA based on PLA2G7 (Hsa)
- pon1 (paraoxonase 1): marker via orthology, IEA based on PON1 (Hsa)
- ppargc1a (peroxisome proliferator-activated receptor gamma, coactivator 1 alpha): implicated via orthology, IEA based on PPARGC1A (Hsa)
- pth1a (parathyroid hormone 1a): marker via orthology, IEA based on PTH (Hsa)
- pth1b (parathyroid hormone 1b): marker via orthology, IEA based on PTH (Hsa)
- rab38a (RAB38a, member RAS oncogene family): implicated via orthology, IEA based on Rab38 (Rno)
- rab38b (RAB38b, member of RAS oncogene family): implicated via orthology, IEA based on Rab38 (Rno)
- rag1 (recombination activating 1): implicated via orthology, IEA based on Rag1 (Rno)
- serpina1 (serpin peptidase inhibitor, clade A (alpha-1 antiproteinase, antitrypsin), member 1): marker via orthology, IEA based on Serpina1 (Rno)
- serpina1l (serine (or cysteine) proteinase inhibitor, clade A (alpha-1 antiproteinase, antitrypsin), member 1, like): marker via orthology, IEA based on Serpina1 (Rno)
- serpine1 (serpin peptidase inhibitor, clade E (nexin, plasminogen activator inhibitor type 1), member 1): marker via orthology, IEA based on SERPINE1 (Hsa)
- serpinf1 (serpin peptidase inhibitor, clade F (alpha-2 antiplasmin, pigment epithelium derived factor), member 1): implicated via orthology, IEA based on SERPINF1 (Hsa)
- sh2b3 (SH2B adaptor protein 3): implicated via orthology, IEA based on Sh2b3 (Rno)
- shc1 (SHC (Src homology 2 domain containing) transforming protein 1): implicated via orthology, IEA based on Shc1 (Rno)
- si:ch73-208g10.1 (si:ch73-208g10.1): marker via orthology, IEA based on Icam1 (Rno)
- si:ch73-236c18.3 (si:ch73-236c18.3): marker via orthology, IEA based on GGT1 (Hsa)
- si:ch73-59p9.2 (si:ch73-59p9.2): marker via orthology, IEA based on GGT1 (Hsa)
- si:dkey-222h21.12 (si:dkey-222h21.12): marker via orthology, IEA based on GGT1 (Hsa)
- si:dkey-239j18.2 (si:dkey-239j18.2): implicated via orthology, IEA based on Ctsl (Rno)
- slc9a1a (solute carrier family 9 member A1a): implicated via orthology, IEA based on Slc9a1 (Rno)
- slc9a1b (solute carrier family 9 member A1b): implicated via orthology, IEA based on Slc9a1 (Rno)
- snrpd1 (small nuclear ribonucleoprotein D1 polypeptide): implicated via orthology, IEA based on SNRPD1 (Hsa), Snrpd1 (Rno)
- sorcs1 (sortilin-related VPS10 domain containing receptor 1): implicated via orthology, IEA based on Sorcs1 (Rno)
- spp1 (secreted phosphoprotein 1): marker via orthology, IEA based on Spp1 (Rno)
- tgfb1a (transforming growth factor, beta 1a): implicated via orthology, IEA based on Tgfb1 (Rno)
- timd4 (T cell immunoglobulin and mucin domain containing 4): marker via orthology, IEA based on Havcr1 (Rno)
- tlr9 (toll-like receptor 9): implicated via orthology, IEA based on TLR9 (Hsa)
- tmem163a (transmembrane protein 163a): implicated via orthology, IEA based on Tmem163 (Rno)
- tmem63c (transmembrane protein 63C): marker via orthology, IEA based on Tmem63c (Rno)
- tmem67 (transmembrane protein 67): implicated via orthology, IEA based on Tmem67 (Rno)
- trpc3 (transient receptor potential cation channel, subfamily C, member 3): marker via orthology, IEA based on Trpc3 (Rno)
- trpc6a (transient receptor potential cation channel, subfamily C, member 6a): marker via orthology, IEA based on Trpc6 (Rno)
- trpc6b (transient receptor potential cation channel, subfamily C, member 6b): marker via orthology, IEA based on Trpc6 (Rno)
- vcam1a (vascular cell adhesion molecule 1a): marker via orthology, IEA based on VCAM1 (Hsa)
- vcam1b (vascular cell adhesion molecule 1b): marker via orthology, IEA based on VCAM1 (Hsa)
- vegfaa (vascular endothelial growth factor Aa): implicated, TAS PMID:28476557
- vtna (vitronectin a): implicated via orthology, IEA based on Vtn (Rno)
- zeb2a (zinc finger E-box binding homeobox 2a): marker via orthology, IEA based on Zeb2 (Rno)
- zeb2b (zinc finger E-box binding homeobox 2b): marker via orthology, IEA based on Zeb2 (Rno)
- zgc:174153 (zgc:174153): implicated via orthology, IEA based on Ctsl (Rno)
- zgc:174154 (zgc:174154): implicated via orthology, IEA based on Ctsl (Rno)
- zgc:174855 (zgc:174855): implicated via orthology, IEA based on Ctsl (Rno)
- zmp:0000001138 (zmp:0000001138): marker via orthology, IEA based on B2M (Hsa)

Further genes annotated to more specific terms (164):
gpx3, tnfrsf11b, nup85, kcnj1a.1, angpt2a, dgke, ece1, pak2b, ly97.2, alox5b.3, gpx4a, kcnj1b, actr2b, bglap, lrp2b, zgc:123107, kirrel3b, ednraa, anxa5b, nfkbiaa, lgals2a, piga, nup107, kirrel1a, avil,
magi2a, bglapl, dgat1a, kcnj1a.2, kank2, kirrel3a, mhc2d8.45b1, wt1a, cyp27b1, emp2, c3a.6, star, fat1b, kirrel1b, cxcr4b, nos1apb, itsn2a, ednrab, tns2b, kcnj1a.6, kcnj1a.5, ren, nos1, coq8aa, si:busm1-194e12.8,
fat1a, ptgs2a, nr3c1, cd59a, sgpl1, nup160, viml, cyp11a1.1, vim, coq8b, alox5b.2, cmip, alox5b.1, il1b, actr2a, ptprub, wt1b, nfkbiab, ccl38.1, acat1, cat, apobb.1, nes, smarcal1, tfpia,
ccl38.6, c3b.1, mpv17, angpt1, ly97.3, agt, c3a.1, stat6, gpx1b, cfl1, srebf2, smad1, nup93, gpx4b, kcnj1a.3, ptpro, itsn2b, lama5, cd36, cdkn1a, pak2a, gata3, mnmip1, cxcr4a, magi2b,
pigt, nos1apa, il17a/f2, sod2, cpb2, ctns, mhc2dcb, apobb.2, sh3kbp1, coq8ab, kat2b, dgat1b, ptgs2b, mhc2dab, fas, soat2, stoml3b, wdr4, tprkb, apoa1a, tbc1d8b, apoa1b, cyp11a1.2, gpx1a, plce1,
yrdc, acmsd, serpinc1, zgc:101810, igfals, il17a/f3, nup133, nup205, coq6, apoba, gapvd1, wdr73, apoc2, baiap2a, mhc2dgb, anxa5a, tns2a, c5, coq2, tp53rk, kcnj1a.4, il17a/f1, apoeb, apoea, daam2,
mhc2daa, c3a.4, baiap2b, c3a.3, mhc2dga, mhc2dbb, cfi, vldlr, ddc, kat2a, arhgdia, podxl, c3a.2, c3b.2

Disease: proteinuria
A kidney disease that is characterized by the presence of excess proteins in the urine.
Identifier: DOID:576
Synonyms: proteinurias
Parent terms: is a kidney disease; is a Urination Disorders; is a Urological Manifestations
Child terms with annotated genes: Donnai-Barrow syndrome (2); nephrosis (169); hemoglobinuria (21)
